# mitochondrial complex IV deficiency nuclear type 12

Organism: Xenopus tropicalis
Source: Alliance of Genome Resources disease annotations
Evidence codes: IEA electronic annotation

A COX deficiency, benign infantile mitochondrial myopathy that has material basis in homozygous mutation in the PET100 gene on chromosome 19p13.2.

Associated genes (1):
- pet100 (PET100 homolog): implicated via orthology, IEA based on PET100 (Hsa)

Identifier: DOID:0070498
Synonyms: MC4DN12; PET100-RELATED CONDITION
Parent terms: is a autosomal recessive disease; is a COX deficiency, benign infantile mitochondrial myopathy
